# ZNF184 (zinc finger protein 184)

Organism: Homo sapiens
Source: ChEA3 tissue library, urinary
Content: genes co-expressed with the factor in samples of this tissue

Co-expressed genes (300):
CDC5L, SMARCA5, PIBF1, KIF2A, ZFP1, BCLAF1, HNRNPR, KIAA1586, PPIL4, CRNKL1, ARL5B, SMARCE1, RBMX, ZNF92, RPL5, SMC3, TCEAL8, USP1, SRSF3, HNRNPC, SYNCRIP, ZFR, TMEM237, TCAF1, SMC2,
PRPF40A, PPP2R3C, ZNF286A, RAD21, RPL6, DDX50, UBTD2, DHX9, MTNAP1, MAP3K7, XRN2, SMARCAD1, HSF2, RANBP1, KIF5B, ZBED8L, CEP57, RIOK1, YTHDF2, ASF1A, MSH6, SRSF7, C18ORF21, POLR2B, RAD51AP1,
CBX1, RPAP3, MORF4L2, TAF2, SUPT16H, TMPO, CCDC59, CKAP2, AGGF1, RBM27, POLR3B, EIF3E, VTA1, NEDD1, NUSAP1, MTF2, KATNA1, SLU7, CCDC43, CDC23, PPP4R2, SIKE1, WTAP, ZSCAN26, DDX20,
CENPU, LRCH2, CKAP5, ATF1, RARS2, RIOK2, ASNSD1, RSL1D1, USPL1, FAF2, DCLRE1A, ZNF138, TAF5, HMGB2, LMNB1, KIF15, KDM1A, ZMYM4, CTCF, USP28, POLD3, CHD1, SKIC3, CETN3, ILF2,
RPRD1A, TLE4, CSTF3, KCTD20, NOP58, ZNF644, SLF1, KLHL23, PJA1, METAP2, RNF138, ARMCX5, ZNF146, COIL, RABEP1, HMG20A, PSPC1, ZW10, LRRC40, WBP11, TGDS, CAPRIN1, DHX40, RPS7, WAPL,
INTS13, CCDC117, IPO7, POLR1F, SKA2, KIF11, ING3, OBI1, EIF3M, TDG, NCAPG, XRCC5, GLO1, GNL3, CTR9, TAF11, LCA5, TOPORS, TOP2A, ARHGAP19, RPS3A, NUFIP1, TFAM, TMSB15B, HSPA14,
NUP160, HMGB1, ABCE1, RFC5, KRR1, ZNF830, GPRASP2, TXNDC16, SPECC1L, TTK, EIF3A, NOL11, RTRAF, PLRG1, MIS18BP1, SMARCC1, SIRT1, MCM3, EXOC5, TGS1, RRM1, CENPQ, LTV1, COMMD2, DHFR,
BMI1, WASF1, C4orf46, ANKRD49, ZUP1, HDAC2, NUDT21, WDHD1, ROBO1, ZNF689, MIB1, MIS12, ZNF510, PGBD1, SIX1, HNRNPLL, CTDSPL2, DIS3, GEMIN5, GPBP1, SENP1, CUL4B, EZH2, MCMBP, ALKBH1,
ZSCAN16, MCM6, TCERG1, MEX3B, MSH2, MID1, NUP205, CCAR1, SNRNP48, TCP1, TMTC3, HSDL1, SSRP1, STMN1, SF3A3, RNGTT, RBM22, RBM8A, CDO1, EIF5, SNW1, CCT4, BOD1, AASDHPPT, RACK1,
CHD8, SERBP1, SUMO2, GOPC, PHF3, NUP54, ZBTB10, ZNF214, NOC3L, VRK1, DCTN4, CUL1, KHDRBS1, HMGN1, ADGRL3, ALKBH8, CDC40, WDR48, SCAF8, RPL23A, RPL19, FEM1B, STOX1, RAP2A, ZBTB33,
PPIL1, MAK16, SAMTOR, H2AZ1, MBIP, TOPBP1, BLM, MASTL, ZKSCAN2, RBM26, CDC7, RLF, GMNN, NDC1, NUDT11, ATP11C, TAF7, CDC25A, ENAH, XRCC6, CPAP, NONO, RPS8, N4BP2, ADGRL2,
UTP14A, COPS4, SCFD1, RAN, SRSF12, HMGN2, SCML2, PLEKHA8, EIF1AX, TAF9B, MCM2, RPL17, IPO11, DIMT1, NCAPD3, PLK4, CBLN1, RB1CC1, NXT2, ZNF627, HNRNPK, KLF12, RMND5A, DEPDC1, BUB1
